Organism: Mus musculus
Source: Gene Ontology annotations
Aspect: biological process
Evidence codes: IMP mutant phenotype

Genes annotated directly (1):
- Abca2 (ATP-binding cassette, sub-family A member 2): involved in, IMP (has input Ncstn) PMID:22086926

Further genes annotated to more specific terms (182):
Abi3, Acsl3, Actb, Actr3, Adam10, Agr2, Akap5, Akt1, Aldh7a1, Ap2m1, Appl1, Ar, Arf6, Arhgap44, Arhgef16, Arrb1, Atp2b4, Atp2c1, Bcl2l1, Cacna2d2, Cacng2, Camk2a, Camk2b, Camk2d, Camk2g,
Cd36, Cdh1, Cdk5, Cib1, Clip3, Cln3, Cltc, Cnpy4, Cnst, Commd1, Cplx1, Crhbp, Csk, Csnk2a1, Csrp3, Dab2, Dag1, Ddi2, Dlg1, Dpp10, Dpp6, Dsg1a, Dsg1b, Dsg1c, Efcab7,
Egfr, Eif4g1, Epb41, Epb41l1, Epb41l2, Epb41l3, Epha2, Epha3, Ephb1, Ephb2, Epm2a, Exoc4, Ezr, Gabarap, Ghsr, Gnai1, Gpc4, Gpc6, Gper1, Gpsm2, Grip1, Gripap1, Grk2, Gsk3b, Hectd1,
Hras, Ift27, Ins1, Ins2, Iqsec2, Itga3, Itgb1, Kalrn, Kcnj11, Kif2c, Kif5b, Ldlrap1, Lgals3, Lrp1, Lrrc15, Lyn, Lypd1, Lypla1, Lyplal1, Lztfl1, Magi2, Map2k1, Mest, Misp, Mmp14,
Mrap, Mrap2, Myo5a, Myo5b, Nbea, Neto1, Neto2, Ngdn, Nhlrc1, Nkd2, Nrxn1, Numa1, Numb, Ogt, Olfm1, Pdpk1, Pgrmc1, Pias1, Picalm, Pid1, Pik3r1, Pik3r2, Pkdcc, Pkp1, Plk1,
Pls1, Ppfia1, Ppp1r9b, Ppp2r5a, Prkaca, Prkci, Prkcz, Prnp, Ptpn9, Rab11a, Rab11fip2, Rab38, Rack1, Ramp3, Rangrf, Rap1a, Rapgef4, Rer1, Rhog, Rhoq, Sapcd2, Sfn, Sirt6, Snca, Sorbs1,
Sptbn1, Sqstm1, Stac, Stac2, Stac3, Stx3, Stx4a, Stx7, Stx8, Tgfb1, Tmbim1, Tmed2, Tmem108, Tmem59, Tnf, Tnik, Traf6, Trem2, Vamp4, Vamp8, Vil1, Vps26b, Vps35, Vps4a, Vti1b,
Wnk1, Wnk3, Wnk4, Wnt3a, Zdhhc2, Zdhhc5, Zdhhc7

GO term: regulation of protein localization to cell periphery
Any process that modulates the frequency, rate or extent of protein localization to cell periphery.
Identifier: GO:1904375
Parent terms: is a regulation of protein localization
Regulates: regulates protein localization to cell periphery
Child terms with annotated genes: regulation of neurotransmitter receptor localization to postsynaptic specialization membrane (29); regulation of exocytic insertion of neurotransmitter receptor to postsynaptic membrane (2); regulation of protein localization to plasma membrane (133); regulation of protein localization to ciliary membrane (5); negative regulation of protein localization to cell periphery (38); positive regulation of protein localization to cell periphery (84); regulation of protein localization to basolateral plasma membrane (1); regulation of protein localization to cell cortex (9)
